Organism: Mus musculus
Source: Gene Ontology annotations
Aspect: biological process
Evidence codes: IGI genetic interaction; IMP mutant phenotype

Genes annotated directly (4):
- Bcl2 (B cell leukemia/lymphoma 2): acts upstream of or within, IMP (results in development of cochlea) PMID:11027399
- Scrib (scribbled planar cell polarity): acts upstream of or within, IGI with Sec24b (results in development of cochlear labyrinth) PMID:20215345
- Sec24b (SEC24 homolog B, COPII coat complex component): acts upstream of or within, IGI with Scrib (results in development of cochlear labyrinth) PMID:20215345; IMP (results in development of cochlear labyrinth) PMID:20215345
- Slc4a7 (solute carrier family 4, sodium bicarbonate cotransporter, member 7): acts upstream of or within, IMP PMID:12808454

GO term: cochlear nucleus development
The process whose specific outcome is the progression of the cochlear nucleus over time, from its formation to the mature structure.
Identifier: GO:0021747
Parent terms: is a neural nucleus development; part of pons development
